# regulation of canonical NF-kappaB signal transduction

Organism: Homo sapiens
Source: Gene Ontology annotations
Aspect: biological process
Evidence codes: IBA biological aspect of ancestor; IDA direct assay; IEA electronic annotation; IMP mutant phenotype; ISS sequence or structural similarity; NAS non-traceable author statement

Any process that modulates the canonical NF-kappaB signaling cascade.

Genes annotated directly (28):
- BCL10 (BCL10 immune signaling adaptor): involved in, NAS PMID:19118383; NAS PMID:27071417; NAS PMID:30467369
- CAPN3 (calpain 3): involved in, IMP PMID:18073330; IEA
- CARD10 (caspase recruitment domain family member 10): involved in, NAS PMID:30467369
- CARD11 (caspase recruitment domain family member 11): involved in, NAS PMID:19118383
- CARD14 (caspase recruitment domain family member 14): involved in, NAS PMID:27071417
- CARD9 (caspase recruitment domain family member 9): involved in, NAS PMID:30467369
- CLEC7A (C-type lectin domain containing 7A): involved in, ISS (occurs in dendritic cell; part of response to yeast); IBA
- CPNE1 (copine 1): involved in, IMP (happens during regulation of tumor necrosis factor-mediated signaling pathway) PMID:14674885; IBA
- DAB2IP (DAB2 interacting protein): involved in, ISS; IEA
- F2RL1 (F2R like trypsin receptor 1): involved in, IDA PMID:18453611
- GBP7 (guanylate binding protein 7): involved in, IMP PMID:33408175
- HSPB1 (heat shock protein family B (small) member 1): involved in, ISS; IEA
- IL1B (interleukin 1 beta): involved in, IDA PMID:10748004
- MALT1 (MALT1 paracaspase): involved in, NAS PMID:19118383; NAS PMID:27071417; NAS PMID:30467369
- NLRP12 (NLR family pyrin domain containing 12): acts upstream of or within, IDA PMID:12019269
- PDPK1 (3-phosphoinositide dependent protein kinase 1): involved in, IMP PMID:16207722
- PIDD1 (p53-induced death domain protein 1): involved in, IMP PMID:17159900
- PLCG2 (phospholipase C gamma 2): involved in, ISS (occurs in macrophage; part of stimulatory C-type lectin receptor signaling pathway); ISS (occurs in dendritic cell; part of cellular response to lectin); IEA
- SPHK2 (sphingosine kinase 2): involved in, ISS; IEA
- SQSTM1 (sequestosome 1): involved in, IMP PMID:12857745
- SUMO4 (small ubiquitin like modifier 4): involved in, IDA PMID:15247916; IDA (part of cellular response to oxidative stress) PMID:18708028
- TIFA (TRAF interacting protein with forkhead associated domain): involved in, IDA PMID:15047173
- TIFAB (TIFA inhibitor): involved in, IDA PMID:15047173
- TNF (tumor necrosis factor): involved in, IDA PMID:10748004
- TRAF6 (TNF receptor associated factor 6): involved in, IEA; IBA
- UFL1 (UFM1 specific ligase 1): involved in, ISS
- WNT5A (Wnt family member 5A): involved in, ISS (occurs in cerebral cortex neuron); IEA
- ZFAND6 (zinc finger AN1-type containing 6): involved in, IMP PMID:21810480

Genes annotated directly: involved in, IBA (8):
OPTN, PPM1A, PPM1B, PPM1N, TRAF1, TRAF3, TRAF4, TRAF5

Genes annotated directly: involved in, IEA (4):
- TNIP3 (TNFAIP3 interacting protein 3)
- IRAK3 (interleukin 1 receptor associated kinase 3)
- PBLD (phenazine biosynthesis like protein domain containing)
- TNIP2 (TNFAIP3 interacting protein 2)

Complexes and other annotated entities (5):
- CARD-BCL10-MALT1 complex, CARD14 variant: involved in, NAS PMID:27071417
- TIFA-TIFAB signalling regulator complex: involved in, IDA PMID:15047173
- CARD-BCL10-MALT1 complex, CARD10 variant: involved in, NAS PMID:30467369
- CARD-BCL10-MALT1 complex, CARD11 variant: involved in, NAS PMID:19118383
- CARD-BCL10-MALT1 complex, CARD9 variant: involved in, NAS PMID:30467369

Further genes annotated to more specific terms (289):
ADIPOQ, AJUBA, AKAP13, ALPK1, ANKRD17, ANXA4, APOL3, ARRB1, ARRB2, ATP2C1, AZI2, BIRC2, BIRC3, BRD4, BST2, BTK, C18orf32, CACTIN, CAMK2A, CANT1, CARD16, CARD19, CARD8, CASP1, CASP10,
CASP8, CAV1, CC2D1A, CCDC22, CCL19, CCL21, CCR7, CD200, CD36, CD40, CD40LG, CD74, CFLAR, CHRNA7, CHUK, CLEC4D, CLEC6A, CTH, CUL1, CX3CL1, CX3CR1, CXXC5, CYLD, DDRGK1, DDX1,
DDX21, DHX15, DHX36, DNAJA3, ECM1, ECT2, EDA, EDA2R, EDAR, EIF2AK2, ERC1, ESR1, F2R, FADD, FAF1, FASLG, FBXO7, FBXW11, FKBP1A, FLNA, FLOT1, FLOT2, GAPDH, GJA1, GOLT1B,
GPHRA, GSTP1, HMOX1, HSPA1A, HSPA1B, HTR2B, HUWE1, IFIT5, IKBKB, IKBKE, IKBKG, IL1A, IL1R1, IL1RAP, ILK, INAVA, INS, INSR, IRAK1, IRAK1BP1, IRAK2, IRAK4, IRF3, IRGM, ITCH,
JMJD8, KLF4, LAMTOR5, LGALS1, LGALS9, LILRB4, LIMS1, LITAF, LPAR1, LRRC19, LTA, LTB, LTBR, LTF, LURAP1, LURAP1L, MAP2K5, MAP3K13, MAP3K3, MAP3K7, MAPKBP1, MAVS, MIB2, MID2, MIER1,
MIR138-1, MIR140, MIR146A, MIR15A, MIR15B, MIR16-1, MIR195, MIR199A1, MIR21, MIR27A, MIR30C2, MIR365A, MIR497, MTDH, MUL1, MYD88, NAMPT, NDFIP1, NDFIP2, NEK6, NFAT5, NFKBIA, NFKBIE, NFKBIL1, NKIRAS1,
NKIRAS2, NLRC3, NLRC5, NLRP6, NLRX1, NOD1, NOD2, NR1D1, NR1H4, NR2C2, NUP62, OTUD7B, PARP1, PARP10, PELI1, PELI2, PER1, PIAS4, PIM2, PINK1, PLEKHG5, PLK2, PPP2CB, PPP5C, PRDX3,
PRKCB, PRKD1, PRKN, PRL, PRMT2, PRMT2IP, PSMA6, PYCARD, PYDC1, RBCK1, RBX1, REL, RELA, RHOA, RHOC, RHOH, RIOK3, RIPK1, RIPK2, RNF31, ROR1, RORA, S100A12, S100A13, S100A4,
S100B, SBNO1, SECTM1, SHARPIN, SHISA5, SIRPA, SIRT1, SIVA1, SLC20A1, SLC35B2, SLC39A8, SLC44A2, SLCO3A1, SNIP1, SPI1, STAT1, STAT3, STING1, TAB2, TAB3, TANK, TAX1BP1, TBK1, TERF2IP, TFG,
TFRC, TGFB1, TGFBR3, TICAM1, TICAM2, TIRAP, TLE1, TLR2, TLR3, TLR4, TLR6, TLR7, TLR8, TLR9, TMC8, TMED4, TMEM101, TMEM9B, TMSB4X, TNFAIP3, TNFRSF10B, TNFRSF11A, TNFRSF19, TNFRSF1A, TNFSF10,
TNFSF11, TNFSF14, TNFSF15, TNIP1, TRADD, TRAF2, TRAF3IP2, TREM2, TRIM13, TRIM22, TRIM25, TRIM28, TRIM32, TRIM38, TRIM39, TRIM40, TRIM5, TRIM52, TRIM59, TRIM62, TRIM8, TSPAN6, UBD, UBE2N, UBE2V1,
UNC5CL, UNQ5830/PRO19650/PRO19816, USP10, USP20, VAPA, VEGFA, WLS, XIAP, ZC3H12A, ZC3HAV1, ZDHHC13, ZDHHC17, ZMYND11, ZNF675

Identifier: GO:0043122
Synonyms: regulation of I-kappaB kinase/NF-kappaB cascade; regulation of I-kappaB kinase/NF-kappaB signaling
Parent terms: is a regulation of intracellular signal transduction
Regulates: regulates canonical NF-kappaB signal transduction
Child terms with annotated genes: positive regulation of canonical NF-kappaB signal transduction (228); negative regulation of canonical NF-kappaB signal transduction (99)
